Phenotype: normal ferrous iron import
Species: Schizosaccharomyces pombe
Database: PomBase single-locus phenotype annotations
Description: A cellular process phenotype observed in the vegetative growth phase of the life cycle in which ferrous iron import is normal (i.e. indistinguishable from wild type).
Identifier: FYPO:0001851
Synonyms: normal ferrous ion import; normal ferrous ion import across plasma membrane; normal ferrous iron import during vegetative growth; normal ferrous iron import into cell
Parent terms: is a normal transport

Genes whose perturbation gives this phenotype (1):
- frp1 (Fe(3+)-chelate reductase Frp1): frp1delta (deletion, Substance quantification) PMID:8321236; frp1-G100 (partial_amino_acid_deletion, Not assayed or wild type, Substance quantification) PMID:8321236
